Organism: Xenopus laevis
Source: Alliance of Genome Resources disease annotations
Evidence codes: IEA electronic annotation

Associated genes (2):
- gna11.S (guanine nucleotide binding protein (G protein), alpha 11 (Gq class) S homeolog): implicated via orthology, IEA based on GNA11 (Hsa)
- gna11.L (guanine nucleotide binding protein (G protein), alpha 11 (Gq class) L homeolog): implicated via orthology, IEA based on GNA11 (Hsa)

Disease: familial hypocalciuric hypercalcemia 2
A familial hypocalciuric hypercalcemia that has material basis in heterozygous mutation in the GNA11 gene on chromosome 19p13.
Identifier: DOID:0060701
Synonyms: familial benign hypercalcemia, type 2; familial benign hypercalcemia, type II; familial hypocalciuric hypercalcemia type 2; familial hypocalciuric hypercalcemia, type II; FBH2; FHH type 2
Parent terms: is a familial hypocalciuric hypercalcemia
